Disease: acromelic frontonasal dysostosis
Species: Mus musculus
Database: Alliance of Genome Resources disease annotations
Description: A dysostosis characterized by cranium bifidum, severe hypertelorism, median cleft lip and palate, nasal bifurcation, brachycephaly, large fontanelle, tibial hemimelia, preaxial polydactyly of the feet and brain malformations and that has material basis in heterozygous mutation in the ZSWIM6 gene on chromosome 5q12.
Identifier: DOID:0060342
Synonyms: AFND; Toriello syndrome
Parent terms: is a autosomal dominant disease; is a Mandibulofacial Dysostosis
Evidence codes: IEA electronic annotation

Associated genes (1):
- Zswim6 (zinc finger SWIM-type containing 6): implicated via orthology, IEA based on ZSWIM6 (Hsa)
